anaphase-promoting complex binding
Saccharomyces cerevisiae S288C, Gene Ontology annotations

Binding to an anaphase-promoting complex. A ubiquitin ligase complex that degrades mitotic cyclins and anaphase inhibitory protein, thereby triggering sister chromatid separation and exit from mitosis.

Identifier: GO:0010997
Synonyms: APC binding
Parent terms: is a protein-containing complex binding
Aspect: molecular function
Evidence codes: IBA biological aspect of ancestor; IDA direct assay; IEA electronic annotation; IPI physical interaction; NAS non-traceable author statement

Genes annotated directly (5):
- AMA1 (Ama1p): enables, IEA; IBA
- TYC1 (Tyc1p): enables, IPI with CDC16 (has input CDC16) PMID:29883473
- CDH1 (Cdh1p): enables, IEA; IBA
- CDC20 (ubiquitin-protein transferase activating protein CDC20): enables, IDA PMID:15916961; IEA; IBA
- MRC1 (chromatin-modulating protein MRC1): enables, IBA

Complexes and other annotated entities (1):
- Mitotic checkpoint complex, MAD2-MAD3-BUB3-CDC20: enables, NAS PMID:10704439
